Organism: Homo sapiens
Source: Comparative Toxicogenomics Database

Marker or mechanism genes (5):
- AHR (aryl hydrocarbon receptor): PMID 20961953
- APC (APC regulator of Wnt signaling pathway): PMID 35362542
- CYP1A2 (cytochrome P450 family 1 subfamily A member 2): PMID 20961953
- FAS (Fas cell surface death receptor): PMID 38555047
- TLX1 (T cell leukemia homeobox 1): PMID 7908720

Disease: Splenic Diseases
Identifier: MESH:D013158
